Organism: Bos taurus
Source: Gene Ontology annotations
Aspect: molecular function
Further genes annotated only to more specific terms: 593
Evidence codes: IEA electronic annotation

Genes annotated directly: enables, IEA (4):
METTL14, METTL4, NAT10, POLG

GO term: catalytic activity, acting on a nucleic acid
Catalytic activity that acts to modify a nucleic acid.
Identifier: GO:0140640
Parent terms: is a catalytic activity
Child terms with annotated genes: helicase activity (120); nuclease activity (183); mRNA cytidine N-acetyltransferase activity (1); catalytic activity, acting on DNA (223); catalytic activity, acting on RNA (380); annealing activity (8); G-quadruplex unwinding activity (5)
